GO Biological Process Annotations 2023
Organism: Homo sapiens
Source: Harmonizome
curated annotations of genes with biological processes

biotin transport: ABCG2, SLC27A1, SLC5A6
  The directed movement of biotin into, out of or within a cell, or between cells, by means of some agent such as a transporter or pore. Biotin is cis-tetrahydro-2-oxothieno(3,4-d)imidazoline-4-valeric acid; the (+) enantiomer is very widely distributed in cells and serves as a carrier in a number of enzymatic beta-carboxylation reactions. (Gene Ontology, GO_0015878)
positive regulation of protein lipidation: GBA1, RAB3GAP1, RAB3GAP2, SVIP
  Any process that activates or increases the frequency, rate or extent of protein lipidation. (Gene Ontology, GO_1903061)
malonyl-CoA metabolic process: MLYCD, NUDT19, NUDT7, NUDT8
  The chemical reactions and pathways involving malonyl-CoA, the S-malonyl derivative of coenzyme A. (Gene Ontology, GO_2001293)
action potential propagation: CNTNAP1, SCN1B
negative regulation of fat cell proliferation: E2F1, E2F3, PER2, TFDP1, TREM2
  Any process that stops or decreases the rate or extent of fat cell proliferation. (Gene Ontology, GO_0070345)
positive regulation of exit from mitosis: CDCA5, PHB2, UBE2C
  Any process that activates or increases the rate of progression from anaphase/telophase (high mitotic CDK activity) to G1 (low mitotic CDK activity). (Gene Ontology, GO_0031536)
intestinal epithelial cell migration: ARSB
  The orderly movement of an intestinal epithelial cell from one site to another, often during the development of a multicellular organism. (Gene Ontology, GO_0061582)
neural tube patterning: ARL13B, ATP6AP2, PTCH1
  The regionalization process that regulates the coordinated growth that establishes the non-random spatial arrangement of the neural tube. (Gene Ontology, GO_0021532)
intramembranous ossification: GIT1
  Direct ossification that occurs within mesenchyme or an accumulation of relatively unspecialized cells. (Gene Ontology, GO_0001957)
postganglionic parasympathetic fiber development: GDNF
septin ring assembly: ANLN
  The aggregation, arrangement and bonding together of septins and associated proteins to form an organized structure resembling a ring at the cell cortex. (Gene Ontology, GO_0000921)
vestibular receptor cell morphogenesis: PLS1
leukotriene B4 metabolic process: CYP4F12, CYP4F2, PTGR1
  The chemical reactions and pathways involving leukotriene B4, a leukotriene composed of (6Z,8E,10E,14Z)-eicosatetraenoic acid having (5S)- and (12R)-hydroxy substituents. (Gene Ontology, GO_0036102)
uracil transport: SLC29A1, SLC29A2, SLC29A3
detection of oxygen: CYB5R4, TGFB3
  The series of events in which an oxygen stimulus is received by a cell and converted into a molecular signal. (Gene Ontology, GO_0003032)
negative regulation of cardiac muscle adaptation: ATP2B4, FOXO1, LMNA, MLIP, PPARG
  Any process that decreases the rate, extent or frequency of the process in which cardiac muscle adapts, with consequent modifications to structural and/or functional phenotypes, in response to a stimulus. Stimuli include contractile activity, loading conditions, substrate supply, and environmental factors. (Gene Ontology, GO_0010616)
intermembrane sphingolipid transfer: CERT1
L-methylmalonyl-CoA metabolic process: MCEE
  The chemical reactions and pathways involving L-methylmalonyl-CoA, the L-enantiomer of 2-carboxypropanoyl-CoA. S-methylmalonyl-CoA is an intermediate in the beta oxidation of odd-numbered fatty acids in animals. (Gene Ontology, GO_0046491)
S-adenosylmethionine biosynthetic process: MAT1A, MAT2A, MAT2B, METTL16
  The chemical reactions and pathways resulting in the formation of S-adenosylmethionine, S-(5'-adenosyl)-L-methionine, an important intermediate in one-carbon metabolism. (Gene Ontology, GO_0006556)
negative regulation of neutrophil activation: CD300A, FCGR2B, GRN, SPI1
  Any process that stops, prevents or reduces the frequency, rate or extent of neutrophil activation. (Gene Ontology, GO_1902564)
RNA decapping: DCP1A, DCPS, DXO, NUDT12, NUDT16, NUDT3
complement activation, alternative pathway: CFB, CFD, CFHR5, CR1, CR2
  Any process involved in the activation of any of the steps of the alternative pathway of the complement cascade which allows for the direct killing of microbes and the regulation of other immune processes. (Gene Ontology, GO_0006957)
lipoprotein metabolic process: APOA2, APOE, CTSD, MTTP, NPC1L1, OLR1
  The chemical reactions and pathways involving any conjugated, water-soluble protein in which the nonprotein group consists of a lipid or lipids. (Gene Ontology, GO_0042157)
purine deoxyribonucleotide biosynthetic process: AK5, GUK1
  The chemical reactions and pathways resulting in the formation of purine deoxyribonucleotide, a compound consisting of deoxyribonucleoside (a purine base linked to a deoxyribose sugar) esterified with a phosphate group at either the 3' or 5'-hydroxyl group of the sugar. (Gene Ontology, GO_0009153)
hypothalamus gonadotrophin-releasing hormone neuron development: NDNF, SEMA3E
peptidyl-lysine N6-acetylation: NAT8, NAT8B
  The acetylation of the peptidyl-lysine of proteins to form the derivative peptidyl-N6-acetyl-L-lysine. (Gene Ontology, GO_0018003)
mast cell differentiation: KIT, PIK3CD
  The process in which a relatively unspecialized myeloid precursor cell acquires the specialized features of a mast cell. A mast cell is a cell that is found in almost all tissues containing numerous basophilic granules and capable of releasing large amounts of histamine and heparin upon activation. (Gene Ontology, GO_0060374)
metanephric nephron tubule formation: PAX2, PAX8, SOX8, SOX9
  The developmental process pertaining to the initial formation of a metanephric nephron tubule from unspecified parts. A metanephric nephron tubule is an epithelial tube that is part of a nephron in the metanephros. (Gene Ontology, GO_0072289)
cytosolic ribosome assembly: C1QBP, DDX3X, EFNA1, EIF6, SBDS
  The aggregation, arrangement and bonding together of the large and small ribosomal subunits into a functional ribosome. (Gene Ontology, GO_0042256)
forebrain astrocyte differentiation: NF1
